Organism: Homo sapiens
Source: Enrichr library DisGeNET
Set type: genes associated with a disease
Resource: https://www.disgenet.org

Genes (30):
IFNA1 MTHFR APRT IL17A TCN2 CSF1R TNF EIF2B2 TRIM21 SCP2 S100A7 EIF2B4 MTR EIF2S1 EIF2B3 DEFB1 EIF2S2 ATF4 IL6 ACOT12 IFNA13 SPP1 RASGRF1 SOS1 DPYD
EIF2S3 EIF2B5 SSRP1 EIF2B1 HMGB1

Gene set: Childhood Ataxia with Central Nervous System Hypomyelinization
